Organism: Gallus gallus
Source: miRDB v6.0
Method: targets predicted by MirTarget, scored from 50 to 100; a score above 80 is most likely real

Predicted targets, score 80 to 90 (78):
- ALG5 (ALG5 dolichyl-phosphate beta-glucosyltransferase)
- AP2A2 (adaptor related protein complex 2 alpha 2 subunit)
- BNIP2 (BCL2 interacting protein 2)
- CCR2 (C-C motif chemokine receptor 2)
- CERT1 (ceramide transporter 1)
- CLDN8 (claudin 8)
- CLUH (clustered mitochondria homolog)
- CPSF2 (cleavage and polyadenylation specific factor 2)
- CREB1 (cAMP responsive element binding protein 1)
- DGKH (diacylglycerol kinase eta)
- DPP6 (dipeptidyl peptidase like 6)
- DPY19L3 (dpy-19 like 3 (C. elegans))
- DYNC1LI2 (dynein cytoplasmic 1 light intermediate chain 2)
- EFR3A (EFR3 homolog A)
- FPGT (fucose-1-phosphate guanylyltransferase)
- FRMPD3 (FERM and PDZ domain containing 3)
- GAB2 (GRB2 associated binding protein 2)
- GPR155 (G protein-coupled receptor 155)
- GPR157 (G protein-coupled receptor 157)
- HCFC2 (host cell factor C2)
- HDGFRP2 (hepatoma-derived growth factor-related protein 2)
- HOMER1 (homer scaffolding protein 1)
- IGSF21 (immunoglobin superfamily member 21)
- IRS2 (insulin receptor substrate 2)
- JAKMIP2 (janus kinase and microtubule interacting protein 2)
- KCNA6 (potassium voltage-gated channel subfamily A member 6)
- LAPTM5 (lysosomal protein transmembrane 5)
- LRRC40 (leucine rich repeat containing 40)
- MAFB (MAF bZIP transcription factor B)
- MCTP1 (multiple C2 and transmembrane domain containing 1)
- MIER3 (MIER family member 3)
- MOCS1 (molybdenum cofactor synthesis 1)
- MRNIP (MRN complex interacting protein)
- MTA3 (metastasis associated 1 family member 3)
- MTMR3 (myotubularin related protein 3)
- MTOR (mechanistic target of rapamycin)
- NANP (N-acetylneuraminic acid phosphatase)
- NENF (neudesin neurotrophic factor)
- NOP14 (NOP14 nucleolar protein)
- NOX3 (NADPH oxidase 3)
- NTRK3 (neurotrophic receptor tyrosine kinase 3)
- OR5AS1 (olfactory receptor, family 5, subfamily AS, member 1)
- OSBP2 (oxysterol binding protein 2)
- PDLIM1 (PDZ and LIM domain 1)
- PMP22 (peripheral myelin protein 22)
- POFUT1 (protein O-fucosyltransferase 1)
- PSTPIP2 (proline-serine-threonine phosphatase interacting protein 2)
- PTPRO (protein tyrosine phosphatase, receptor type O)
- RAB11B (RAB11B, member RAS oncogene family)
- RAD54L2 (RAD54-like 2 (S. cerevisiae))
- RBM10 (RNA binding motif protein 10)
- RCBTB2 (RCC1 and BTB domain containing protein 2)
- RHBDL3 (rhomboid like 3)
- RHOV (ras homolog family member V)
- RNMT (RNA guanine-7 methyltransferase)
- ROBO3 (roundabout guidance receptor 3)
- SELENOO (selenoprotein O)
- SHISA6 (shisa family member 6)
- SLC4A4 (solute carrier family 4 member 4)
- SLC7A6OS (solute carrier family 7 member 6 opposite strand)
- SMAD7B (SMAD family member 7B)
- SMURF1 (SMAD specific E3 ubiquitin protein ligase 1)
- SNRK (SNF related kinase)
- STIM2 (stromal interaction molecule 2)
- TAFA5 (TAFA chemokine like family member 5)
- TASP1 (taspase 1)
- TBC1D9B (TBC1 domain family member 9B)
- TEC (tec protein tyrosine kinase)
- TMED10 (transmembrane p24 trafficking protein 10)
- TMEM174 (transmembrane protein 174)
- TMF1 (TATA element modulatory factor 1)
- TMX4 (thioredoxin related transmembrane protein 4)
- TNIK (TRAF2 and NCK interacting kinase)
- WHSC1 (Wolf-Hirschhorn syndrome candidate 1)
- YARS (tyrosyl-tRNA synthetase)
- ZC3H12C (zinc finger CCCH-type containing 12C)
- ZDHHC8 (zinc finger DHHC-type containing 8)
- ZSWIM6 (zinc finger SWIM-type containing 6)

Predicted targets, score 90 to 100 (29):
ANGEL1, ANKS1A, ARHGEF18, CPSF6, DACH1, DYNC1I1, EHMT1, FAM198B, FOXK1, GRAMD1B, HHIP, IGF1R, IQSEC3, KRT10, LGR4, MAN1A2, MARCHF6, NHLH1, NXPH1, PDIA6, PHF20L1, RAB14, RHOU, SEPTIN5, SMG7,
TDRD9, TMCC1, VTA1, YWHAB

Transcript models since retired from RefSeq, score 80 or more (57):
XM_015285552, XM_015275255, XM_015281915, XM_015289832, XM_015299495, XM_015281918, XM_004935648, XM_015293158, XM_015284197, XM_015300164, XM_015275811, XM_015289598, XM_015279508, XM_004949389, XM_015284239, XM_015294047, XM_015281499, XM_015276817, XM_015283863, XM_015279499, XM_015290295, XM_004935721, XM_416734, XM_003640965, XM_015290917,
XM_015289372, XM_015284169, XM_015301205, XM_004935649, XM_015280922, XM_015277567, XM_015277581, XM_004949394, XM_015284690, XM_015283805, XM_015289373, XM_004935722, XM_015279485, XM_015276421, XM_015280677, XM_015275556, XM_015281910, XM_004944723, XM_015275234, XM_015279477, XM_015298359, XM_015286890, XM_015281665, XM_015276428, XM_004936388,
XM_015284170, XM_015287395, XM_015300165, XM_015279006, XM_015279501, XM_015275241, XM_015294808

microRNA: gga-miR-1664-5p
